Organism: Mus musculus
Source: Alliance of Genome Resources disease annotations
Evidence codes: IEA electronic annotation; TAS traceable author statement

Associated genes (2):
- Mitf (melanogenesis associated transcription factor): implicated, TAS (Mitf<Mi-Crc>)
- Pax3 (paired box 3): implicated via orthology, IEA based on PAX3 (Hsa) | implicated, TAS (Pax3<Sp-1Wli>) PMID:20095975; TAS (Pax3<Sp-2H>); TAS (Pax3<Sp-2H>) PMID:9344762; 2 more

Disease: Waardenburg syndrome type 1
A Waardenburg syndrome characterized by autosomal dominant inheritance of congenital deafness; pigmentation anomalies of eyes, hair, and skin; and dystopia canthorum that has material basis in heterozygous mutation in the PAX3 gene on chromosome 2q36.
Identifier: DOID:0110948
Synonyms: Waardenburg's syndrome type 1; Waardenburg syndrome type I; Waardenburg syndrome with dystopia canthorum; WS1
Parent terms: is a Waardenburg syndrome
